Organism: Homo sapiens
Source: ChEA3 tissue library, lymphatic
Content: genes co-expressed with the factor in samples of this tissue

Co-expressed genes (300):
CIB2, TBATA, CCL25, JPH1, LRRC10B, IRX6, HES3, SORCS2, PSMB11, CHD4, CLEC2L, IRS4, EPHA1, PNMA8A, FCN3, MYBPC2, SLC46A2, FAM163A, MAPK4, EPHX2, GAS2L1P1, MTA3, FOXN1, RAG1, ST8SIA2,
DBH, TRIM63, SERPINF1, MST1R, PRSS16, OLFM2, CAPN11, CFC1, DMRT2, SYN1, THPO, PTPRD, NKD2, RARRES2, PLCG1, C3, CALN1, ASB9, CD1B, EBF3, NXPH2, DEFA6, UBE2M, HKDC1, TRIM28,
RP11-872D17.8, CD1E, EMILIN3, MAPRE3, ASIP, SLC17A8, C11orf52, CNTN4, KCNQ4, ZNF833P, RAG2, CES1P1, MKX, FATE1, ADA, CYP26B1, HTRA1, MFGE8, SMARCA4, EPX, FAIM2, OSMR, SLC4A3, HFM1, PAX1,
AC007192.4, DEFB124, STOX1, CD81, SLN, FBH1, BEGAIN, TCEA2, RIPK4, RASGEF1C, EPO, TH, RP11-730G20.2, HMGN5, ZNF219, PRPH, S100A6, OR10R1P, XPNPEP2, MYL2, LETM1, TMEM176B, INMT-MINDY4, RP11-497J7.2, HS3ST2,
RP11-146E13.5, PFN4, TRAV16, PGC, ALDH1L1, GPX4, FXYD6-FXYD2, FRMPD4, TRAV8-2, BEX1, SPMIP6, RNF130, PRDX5, CEP70, NTHL1, LIN28B, LA16C-60H5.7, NUPR1, PABPN1L, RP11-296A16.1, FXR2, RRBP1, RP5-874C20.8, ASCL1, AMPD1,
MIR1199, TREM2, DNM1, HSD11B1, PTPRN, CHD3, IGHV5-51, TMEM255A, IGLV8-61, ANXA11, TMEM59, FUBP3, RP11-578F21.6, TEX264, NRAP, KIF7, FGF16, CHRDL2, ITM2A, SSTR3, GAL3ST1, MAP7D1, ACTN2, S100A9, MARK4,
GHRH, PSD, FMO2, GRIK5, NOTCH3, GLYATL2, PRKCG, PAFAH2, KCNK2, RP1-37N7.5, IFT122, ARPC4-TTLL3, HCN2, ELOVL4, CCR9, RNASEH2B, RANGAP1, HAO2, PKP1, HPGDS, C11orf16, AMPH, RPS16, SEMA3B, AGTR2,
C7, TNNI1, TM9SF3, NKAIN4, NRXN2, CCDC124, PXYLP1, CFAP46, COLEC11, TRDN, PPP1R3F, RAB42, PTPRA, SLC4A2, VASP, NAT14, ADGRB3, VWA2, BHLHE23, TDRD3, DEFA9P, TLE5, MED24, XIRP2, RNF167,
MCF2L, PKDCC, TRIM9, P3H3, IL36A, PTN, RPL28, SSBP3, HMG20B, PCSK4, GRAP2, PLEK2, PPIB, MFSD12, FAM13C, UQCRC1, FAM149A, PHF24, MEIS3, NPFFR2, PTCRA, TRBV4-3, COL17A1, SPATA18, TRBV12-4,
KRT5, NOS2, ACHE, RAB3IL1, BAHCC1, VIPR2, PCYT1B, KLHL13, LGALS12, STUB1, RNF25, ECSIT, B4GALNT4, GLIS2, TOM1L1, RAB2A, GET3, IL20RA, NPR1, BLVRB, MYB, ABCD3, TRIM8, THYN1, FKBP7,
SLC6A8, CLTB, MYOZ1, MAP1LC3C, MUC3A, MCF2, FKBP8, SMPD3, GSE1, CLU, GEM, UNC45B, CD1A, SLIT1, TMIGD3, MTIF3, FOXO6, CIDEA, CYMP, EBF4, CYP2U1, PPFIA3, DNAAF11, METTL9, GJB6,
PCOLCE, SMO, HDAC11, IFT140, LRRC23, COX7A2, ESRRA, GGT5, A2M, CRIP2, AC002985.3, DEFA8P, RP11-343C2.11, ARHGEF16, RP3-369A17.6, DCC, RABEPK, CACNA1G, PABPC4L, BOC, NKX1-1, PNPLA4, VN1R48P, KCNA1, ADAMTSL5

Transcription factor: KCNIP3 (potassium voltage-gated channel interacting protein 3)
